Phenotype: utilization of carbon source: decreased rate (ribose)
Species: Saccharomyces cerevisiae S288C
Database: Saccharomyces Genome Database phenotype annotations
Parent terms: is a utilization of carbon source: decreased rate

Genes whose perturbation gives this phenotype (189):
- COQ9 (ubiquinone biosynthesis protein COQ9): null, systematic mutation set PMID:24721214
- ARD1 (peptide alpha-N-acetyltransferase complex A subunit ARD1): null, systematic mutation set PMID:24721214
- SYG1: null, systematic mutation set PMID:24721214
- YHL005C: null, systematic mutation set PMID:24721214
- HAP3: null, systematic mutation set PMID:24721214
- MRH4: null, systematic mutation set PMID:24721214
- VMS1: null, systematic mutation set PMID:24721214
- MRPL20: null, systematic mutation set PMID:24721214
- MTF2: null, systematic mutation set PMID:24721214
- FZO1: null, systematic mutation set PMID:24721214
- MDH1: null, systematic mutation set PMID:24721214
- MSF1 (phenylalanine--tRNA ligase): null, systematic mutation set PMID:24721214
- PRO1 (glutamate 5-kinase): null, systematic mutation set PMID:24721214
- RRG9 (mitochondrial ribosome assembly protein RRG9): null, systematic mutation set PMID:24721214
- MSH1: null, systematic mutation set PMID:24721214
- QCR8: null, systematic mutation set PMID:24721214
- MRPL16: null, systematic mutation set PMID:24721214
- HAP5 (Hap5p): null, systematic mutation set PMID:24721214
- DID4: null, systematic mutation set PMID:24721214
- MRP7: null, systematic mutation set PMID:24721214
- ATP18: null, systematic mutation set PMID:24721214
- MRPL49: null, systematic mutation set PMID:24721214
- YLR202C: null, systematic mutation set PMID:24721214
- IFM1: null, systematic mutation set PMID:24721214
- FUM1: null, systematic mutation set PMID:24721214
- HER2: null, systematic mutation set PMID:24721214
- BUD32 (serine/threonine protein kinase BUD32): null, systematic mutation set PMID:24721214
- MRPL9: null, systematic mutation set PMID:24721214
- MDH2 (malate dehydrogenase MDH2): null, systematic mutation set PMID:24721214
- ILV1: null, systematic mutation set PMID:24721214
- MRP10: null, systematic mutation set PMID:24721214
- CYT1: null, systematic mutation set PMID:24721214
- QRI7: null, systematic mutation set PMID:24721214
- MRPL22 (mitochondrial 54S ribosomal protein uL22m MRPL22): null, systematic mutation set PMID:24721214
- YOR1: null, systematic mutation set PMID:24721214
- YBR259W: null, systematic mutation set PMID:24721214
- COA3: null, systematic mutation set PMID:24721214
- RTC6: null, systematic mutation set PMID:24721214
- CBP1: null, systematic mutation set PMID:24721214
- SFC1 (Sfc1p): null, systematic mutation set PMID:24721214
- SDH2: null, systematic mutation set PMID:24721214
- POG1: null, systematic mutation set PMID:24721214
- DMO1: null, systematic mutation set PMID:24721214
- SUV3 (ATP-dependent RNA helicase SUV3): null, systematic mutation set PMID:24721214
- COX13: null, systematic mutation set PMID:24721214
- GEP4 (phosphatidylglycerophosphatase): null, systematic mutation set PMID:24721214
- CBP2: null, systematic mutation set PMID:24721214
- QCR2: null, systematic mutation set PMID:24721214
- YDL068W: null, systematic mutation set PMID:24721214
- YDR042C: null, systematic mutation set PMID:24721214
- AFG3: null, systematic mutation set PMID:24721214
- COQ1: null, systematic mutation set PMID:24721214
- COQ8: null, systematic mutation set PMID:24721214
- MRPL17: null, systematic mutation set PMID:24721214
- EHD3: null, systematic mutation set PMID:24721214
- OXA1: null, systematic mutation set PMID:24721214
- PET494: null, systematic mutation set PMID:24721214
- ATP23: null, systematic mutation set PMID:24721214
- ICL1: null, systematic mutation set PMID:24721214
- PDB1 (pyruvate dehydrogenase (acetyl-transferring) subunit E1 beta): null, systematic mutation set PMID:24721214
- MGM1: null, systematic mutation set PMID:24721214
- COX20: null, systematic mutation set PMID:24721214
- INO2: null, systematic mutation set PMID:24721214
- MDM12 (ERMES complex subunit MDM12): null, systematic mutation set PMID:24721214
- KGD2: null, systematic mutation set PMID:24721214
- MRP49: null, systematic mutation set PMID:24721214
- ATP5: null, systematic mutation set PMID:24721214
- MRPL40: null, systematic mutation set PMID:24721214
- COX12: null, systematic mutation set PMID:24721214
- NDI1: null, systematic mutation set PMID:24721214
- YPR123C: null, systematic mutation set PMID:24721214
- ATP4: null, systematic mutation set PMID:24721214
- MRPL4: null, systematic mutation set PMID:24721214
- MRPL35: null, systematic mutation set PMID:24721214
- IMG1: null, systematic mutation set PMID:24721214
- MST1: null, systematic mutation set PMID:24721214
- DIA4: null, systematic mutation set PMID:24721214
- HAP2: null, systematic mutation set PMID:24721214
- MRPL33: null, systematic mutation set PMID:24721214
- MZM1: null, systematic mutation set PMID:24721214
- PPH22: null, systematic mutation set PMID:24721214
- YMR245W: null, systematic mutation set PMID:24721214
- YDR230W: null, systematic mutation set PMID:24721214
- TCM62: null, systematic mutation set PMID:24721214
- FMP25: null, systematic mutation set PMID:24721214
- COX7: null, systematic mutation set PMID:24721214
- PET117: null, systematic mutation set PMID:24721214
- DHH1: null, systematic mutation set PMID:24721214
- KTR4: null, systematic mutation set PMID:24721214
- VMA21: null, systematic mutation set PMID:24721214
- COA2: null, systematic mutation set PMID:24721214
- RSM27: null, systematic mutation set PMID:24721214
- MRP21: null, systematic mutation set PMID:24721214
- BCS1: null, systematic mutation set PMID:24721214
- ALT1: null, systematic mutation set PMID:24721214
- VPS36: null, systematic mutation set PMID:24721214
- PEP3: null, systematic mutation set PMID:24721214
- EMI1: null, systematic mutation set PMID:24721214
- COX23: null, systematic mutation set PMID:24721214
- MRS2: null, systematic mutation set PMID:24721214
- MRP20: null, systematic mutation set PMID:24721214
- AEP3: null, systematic mutation set PMID:24721214
- OPI3: null, systematic mutation set PMID:24721214
- ALD4: null, systematic mutation set PMID:24721214
- VAM6 (Vam6p): null, systematic mutation set PMID:24721214
- FBP1: null, systematic mutation set PMID:24721214
- MRPL7: null, systematic mutation set PMID:24721214
- DNF2: null, systematic mutation set PMID:24721214
- COQ6 (putative N,N-dimethylaniline monooxygenase COQ6): null, systematic mutation set PMID:24721214
- RIM1: null, systematic mutation set PMID:24721214
- EAF7: null, systematic mutation set PMID:24721214
- RIM9: null, systematic mutation set PMID:24721214
- SNF1: null, systematic mutation set PMID:24721214
- MFM1: null, systematic mutation set PMID:24721214
- MRM1: null, systematic mutation set PMID:24721214
- ACH1: null, systematic mutation set PMID:24721214
- YOR333C: null, systematic mutation set PMID:24721214
- ATG11: null, systematic mutation set PMID:24721214
- RPL42A: null, systematic mutation set PMID:24721214
- COQ3: null, systematic mutation set PMID:24721214
- MRPL15: null, systematic mutation set PMID:24721214
- SAM37: null, systematic mutation set PMID:24721214
- MSS18: null, systematic mutation set PMID:24721214
- YOR199W: null, systematic mutation set PMID:24721214
- IMP1: null, systematic mutation set PMID:24721214
- CBP6: null, systematic mutation set PMID:24721214
- CBT1: null, systematic mutation set PMID:24721214
- PRS2: null, systematic mutation set PMID:24721214
- RPP2A: null, systematic mutation set PMID:24721214
- ATP10: null, systematic mutation set PMID:24721214
- OPY2: null, systematic mutation set PMID:24721214
- MLS1: null, systematic mutation set PMID:24721214
- RRT7: null, systematic mutation set PMID:24721214
- RPS17B: null, systematic mutation set PMID:24721214
- AIM11: null, systematic mutation set PMID:24721214
- PPH3: null, systematic mutation set PMID:24721214
- YNL184C: null, systematic mutation set PMID:24721214
- RIP1: null, systematic mutation set PMID:24721214
- IRC23: null, systematic mutation set PMID:24721214
- PET122: null, systematic mutation set PMID:24721214
- MIS1 (trifunctional formate-tetrahydrofolate ligase/methenyltetrahydrofolate cyclohydrolase/methylenetetrahydrofolate dehydrogenase MIS1): null, systematic mutation set PMID:24721214
- CLD1: null, systematic mutation set PMID:24721214
- YDL032W: null, systematic mutation set PMID:24721214
- DCN1: null, systematic mutation set PMID:24721214
- QCR9: null, systematic mutation set PMID:24721214
- MIP1: null, systematic mutation set PMID:24721214
- MTG1: null, systematic mutation set PMID:24721214
- PTH1: null, systematic mutation set PMID:24721214
- YBR197C: null, systematic mutation set PMID:24721214
- PAF1: null, systematic mutation set PMID:24721214
- MAF1: null, systematic mutation set PMID:24721214
- HUR1: null, systematic mutation set PMID:24721214
- SNF4: null, systematic mutation set PMID:24721214
- PET130: null, systematic mutation set PMID:24721214
- SDH5: null, systematic mutation set PMID:24721214
- INA22: null, systematic mutation set PMID:24721214
- MTM1: null, systematic mutation set PMID:24721214
- PDA1: null, systematic mutation set PMID:24721214
- CBS1: null, systematic mutation set PMID:24721214
- RPN10: null, systematic mutation set PMID:24721214
- PKP1: null, systematic mutation set PMID:24721214
- HTD2: null, systematic mutation set PMID:24721214
- PTK1: null, systematic mutation set PMID:24721214
- PCK1: null, systematic mutation set PMID:24721214
- DEG1: null, systematic mutation set PMID:24721214
- COX5A: null, systematic mutation set PMID:24721214
- MTG2: null, systematic mutation set PMID:24721214
- CAT8: null, systematic mutation set PMID:24721214
- PMR1: null, systematic mutation set PMID:24721214
- ATP12 (ATP synthase complex assembly protein ATP12): null, systematic mutation set PMID:24721214
- QCR7: null, systematic mutation set PMID:24721214
- YIL014C-A: null, systematic mutation set PMID:24721214
- MRPS35: null, systematic mutation set PMID:24721214
- DSS1: null, systematic mutation set PMID:24721214
- RSM18: null, systematic mutation set PMID:24721214
- CBP4: null, systematic mutation set PMID:24721214
- MRPL51: null, systematic mutation set PMID:24721214
- RNR4: null, systematic mutation set PMID:24721214
- ADK1: null, systematic mutation set PMID:24721214
- NKP1: null, systematic mutation set PMID:24721214
- SDH7: null, systematic mutation set PMID:24721214
- RPL40A: null, systematic mutation set PMID:24721214
- SOM1: null, systematic mutation set PMID:24721214
- GSH2: null, systematic mutation set PMID:24721214
- SDH4 (succinate dehydrogenase membrane anchor subunit SDH4): null, systematic mutation set PMID:24721214
- RSM19: null, systematic mutation set PMID:24721214
- ERF2: null, systematic mutation set PMID:24721214
- LIP2: null, systematic mutation set PMID:24721214
- VMA22: null, systematic mutation set PMID:24721214
